# regulation of histone H3-K9 methylation (GO:0051570)

Organism: Mus musculus
Source: miEAA, GO Annotations indirect mature

microRNAs (15):
mmu-miR-132-3p mmu-miR-136-5p mmu-miR-149-5p mmu-miR-181a-5p mmu-miR-22-3p mmu-miR-223-3p mmu-miR-30e-5p mmu-miR-324-3p mmu-miR-342-3p mmu-miR-362-5p mmu-miR-377-3p mmu-miR-5116 mmu-miR-582-5p mmu-miR-669f-3p mmu-miR-7b-5p
